Organism: Canis lupus familiaris
Source: Gene Ontology annotations
Aspect: biological process
Evidence codes: IEA electronic annotation

Genes annotated directly (1):
- ZDHHC17 (zinc finger DHHC-type palmitoyltransferase 17): involved in, IEA

Further genes annotated to more specific terms (3):
- WASF1 (WASP family member 1)
- AGTR2 (angiotensin II receptor type 2)
- AGT (angiotensinogen)

GO term: regulation of neurotrophin TRK receptor signaling pathway
Any process that modulates the frequency, rate or extent of the neurotrophin TRK receptor signaling pathway.
Identifier: GO:0051386
Synonyms: regulation of nerve growth factor receptor signalling pathway; regulation of NGF receptor signaling pathway; regulation of NGF receptor signalling pathway
Parent terms: is a regulation of signal transduction; is a regulation of cellular response to growth factor stimulus
Regulates: regulates neurotrophin TRK receptor signaling pathway
Child terms with annotated genes: negative regulation of neurotrophin TRK receptor signaling pathway (2); positive regulation of neurotrophin TRK receptor signaling pathway (1)
